# amblyopia

Organism: Mus musculus
Source: Alliance of Genome Resources disease annotations
Evidence codes: IEA electronic annotation

An eye disease that is characterized by poor vision in one eye resulting from the brain failing to process inputs from one eye and over time favors the other eye. The weaker or lazy eye often wanders inward or outward.

Associated genes (5):
- Erbb2 (erb-b2 receptor tyrosine kinase 2): marker via orthology, IEA based on Erbb2 (Rno)
- Ppargc1a (peroxisome proliferative activated receptor, gamma, coactivator 1 alpha): marker via orthology, IEA based on Ppargc1a (Rno)
- Nrg1 (neuregulin 1): marker via orthology, IEA based on Nrg1 (Rno)
- Erbb3 (erb-b2 receptor tyrosine kinase 3): marker via orthology, IEA based on Erbb3 (Rno)
- Erbb4 (erb-b2 receptor tyrosine kinase 4): marker via orthology, IEA based on Erbb4 (Rno)

Identifier: DOID:10376
Synonyms: amblyopias; Anisometropic Amblyopia; anisometropic amblyopias; Developmental Amblyopia; Developmental Amblyopias; lazy eye
Parent terms: is a eye disease; is a Vision Disorders; is a brain disease
